GO term: succinyl-CoA biosynthetic process
Species: Gallus gallus
Database: Gene Ontology annotations
Description: The chemical reactions and pathways resulting in the formation of succinyl-CoA.
Identifier: GO:1901290
Synonyms: succinyl-CoA anabolism; succinyl-CoA biosynthesis; succinyl-CoA formation; succinyl-CoA synthesis
Parent terms: is a succinyl-CoA metabolic process; is a acyl-CoA biosynthetic process
Child terms with annotated genes: 2-oxoglutarate decarboxylation to succinyl-CoA (1)
Aspect: biological process
Evidence codes: IEA electronic annotation

Genes annotated directly (3):
- MCEE (methylmalonyl-CoA epimerase): involved in, IEA
- MUT (methylmalonyl-CoA mutase): involved in, IEA
- PCCA (propionyl-CoA carboxylase alpha subunit): involved in, IEA

Further genes annotated to more specific terms (1):
DLD
